# GO0030173 integral to golgi membrane

Organism: Homo sapiens
Source: miEAA, miRWalk GO mature

microRNAs (47):
hsa-miR-375-3p, hsa-miR-652-3p, hsa-miR-324-3p, hsa-miR-99b-3p, hsa-miR-122-5p, hsa-miR-455-3p, hsa-miR-7-5p, hsa-miR-19b-3p, hsa-miR-30b-5p, hsa-miR-148b-3p, hsa-miR-192-5p, hsa-miR-93-5p, hsa-miR-324-5p, hsa-miR-18a-5p, hsa-miR-760, hsa-miR-18a-3p, hsa-miR-33a-5p, hsa-miR-484, hsa-miR-20a-5p, hsa-miR-615-3p, hsa-miR-215-5p, hsa-miR-16-5p, hsa-miR-877-3p, hsa-let-7e-5p, hsa-miR-335-5p,
hsa-miR-181a-5p, hsa-miR-98-5p, hsa-miR-204-5p, hsa-miR-126-5p, hsa-miR-92a-3p, hsa-miR-940, hsa-miR-155-5p, hsa-miR-320a-3p, hsa-miR-193b-3p, hsa-miR-1226-3p, hsa-miR-21-5p, hsa-miR-26b-5p, hsa-miR-1229-3p, hsa-miR-197-3p, hsa-miR-124-3p, hsa-miR-186-5p, hsa-miR-130b-3p, hsa-miR-548b-3p, hsa-miR-132-3p, hsa-miR-18b-5p, hsa-let-7b-5p, hsa-miR-744-5p
